Organism: Drosophila melanogaster
Source: FlyEnrichr library GO Biological Process 2018
Set type: genes annotated to a Gene Ontology biological process

Genes (9):
ci, cic, ds, hh, lz, oc, rdx, run, smo

Gene list: sensory organ morphogenesis (GO:0090596)
